Phenotype: mitochondrial genome maintenance: abnormal
Species: Candida albicans SC5314
Database: Candida Genome Database phenotype annotations
Description: The maintenance of a stable and complete mitochondrial genome.

Genes whose perturbation gives this phenotype (2):
- FZO1 (mitofusin): null, homozygous diploid, classical genetics, nonfermentable carbon sources, 94% of cells lack mtDNA PMID:23979757
- GCF1 (Gcf1p): repressible, heterozygous diploid, classical genetics, decreased mitochondrial DNA content PMID:19332824; overexpression, heterozygous diploid, classical genetics, increased mitochondrial DNA content PMID:19332824
